ZBTB33 (zinc finger and BTB domain containing 33)
Homo sapiens, ChEA3 tissue library, lymphatic

Content: genes co-expressed with the factor in samples of this tissue

Co-expressed genes (300):
WDCP, BLOC1S5, ZNF507, CRNKL1, HNRNPA1P35, NEMP1, ZNF184, ZNF398, ZNF17, DBR1, GJB7, KPNA1, PPID, CDCA4P1, AC005154.8, LIN54, RPL13P4, FAM169A, RNF34, SWT1, ACBD5, ZNF830, ZMYND19P1, SAMTOR, RP11-677N16.1,
RP11-173A6.2, ARID4A, ELOCP19, SPATA32, POLHP1, USP47, COX6B1P5, MRPL53P1, ATP5PBP1, RP11-349G13.1, SENP1, ZNF597, RPS3AP12, RP4-800M22.2, AP1B1P1, RP11-330L19.2, RP11-382D8.3, AMD1P3, RAD51AP1P1, SMC3, RP11-587D21.1, TDP1, FBXO28, BNIP5, RPL7P17,
CTD-2501B8.1, MED1, DCLK3, AL590762.10, SLC25A6P3, MTND1P11, MTND5P25, PEX12, RNF214, NDUFB4P3, RP11-1060J15.3, RP11-55K22.2, KRT8P23, RP11-769N21.2, FCF1P2, RP11-330M2.3, AC073476.1, AC069542.1, RPL12P21, RP11-231N9.1, RP11-365D9.1, RP11-568G11.5, RP3-425P12.4, SNRPCP4, RP11-269G24.7,
RNMT, FMO8P, TYW5, RP11-17P16.2, RSBN1, RPL23AP55, SLU7, MTCO3P44, RP11-113K21.1, RPS15AP16, REDIC1, IGBP1P1, IGKV7-3, CR1L, RP11-101B14.4, TPM3P7, RP11-170N16.2, RP11-820K3.4, TRBV7-5, BOLA2P2, AQR, ANKRD31, CTB-179I1.2, TRBV18, DPRXP4,
SART3, RP11-101B14.1, FCF1P7, LRRC72, RPL21P136, OR4D10, NEFM, POLR2B, WDR44, TOPORS, RP11-611O2.2, TUBB3P1, VN1R65P, RP3-366N23.4, ARB2BP, FNDC7, CLEC4GP1, C7orf25, RSL24D1P11, UTP23, USP37, BCOR, PRPF38A, RPS27P16, RP1-128O3.5,
MTND2P19, FGFBP3, RP11-326A13.3, TRAJ35, COX6CP17, ZPLD1, RP11-568K15.2, PDLIM1P4, KCNRG, SMR3B, MARK2P9, POLR2D, SLC10A2, DDI2, RP11-162G10.1, QRFP, CROCCP5, COQ10BP2, CUZD1, RNF20, AC008759.1, MTCO3P23, RP11-797H7.1, TRAJ2, CTD-2613O8.1,
AP3B1, RBM27, NPM1P26, IGHV5-78, LHFPL2, OPN1LW, KCNJ9, TMEM39A, BCLAF1P1, HUS1, RP11-299J3.6, PHIP, RP11-405L18.4, MORC3, DDX46, AC125238.2, IL1RN, CNOT1, NUCLEOLIN, MTCO1P6, AGO1, MTND5P33, DDX11L8, RP11-136I13.2, CTD-2218G20.1,
ZDHHC2, RP3-393P12.1, ANGPTL7, HMGB1P20, ZNHIT6, DDX6, RP1-261D10.1, C4orf17, RIBC1, TRAJ46, RTN4IP1, AC007919.19, RPL5P30, ZNF587B, PJA1, RPS6KB1, TRAJ21, DDX20, RP11-662B19.1, KAT6A, TRAV38-2DV8, RPL35AP23, RHBDD1, AC016549.1, TRAJ29,
AP3M1, GAPDHP59, ABI1, CALM2P2, ECHDC1, MTND4LP7, MAPK1IP1L, RP4-744I24.4, RP11-330C7.4, NT5CP1, RPAP3, TMEM86A, DSC1, RP11-597M17.3, CTD-2083E4.5, PLET1, PHAX, TCEANC2, IGHV1OR16-3, ZNF281, CEP97, HMGB1P44, ZNF669, ALX4, PCDHGB9P,
RP11-288K12.1, GOLGA2P4, HASPIN, MTCO1P4, DYNLL1P2, RP11-766H1.1, ANKRD30BP1, AKAP11, PRDX3P1, RP11-640N20.6, RP11-541E12.1, RP11-1174L13.2, RP11-271C24.3, NT5C1B-RDH14, ZNF736P9Y, TNFSF15, BAG5, ZIK1, AC074338.4, CEP85, RP11-467H10.1, ARMC8, RP11-665C16.1, RP11-430L17.1, DPY19L2P5,
NRAS, NBN, GS1-259H13.7, RPS20P4, BRCC3, RBBP5, CATSPERH, FABP2, PDCL3P5, SLC38A1, FAF2P1, PUS10, POLR3C, B3GNT4, G3BP1, RP11-177N22.2, FOXJ3, RNF4, ZHX2, ZNF134, IGKV3D-7, RP11-292B8.2, RP11-849F2.7, SOX8, TRBV24-1,
AL022345.7, BCAS3, PHF3, PROX2, ZSCAN2, TAS2R18P, AC006946.12, RP11-317B17.4, NUP153, PDS5B, EBAG9, CDKL1, ZNF551, SIN3A, ZBTB43, ARNT, ZKSCAN4, ANKLE1, CEACAMP3, IGHJ3, RPL13P6, EIF3EP2, RAB8B, ZFYVE26, SLC7A6OS
